Signature: Leukemia_Schoch05_1052genes
Species: Homo sapiens
Database: GeneSigDB
Description: Table S1a Genomic gains and losses influence expression levels of genes located within the affected regions: a study on acute myeloid leukemias with trisomy 8
Tissue: Leukemia
Study organism: Human
Platform: affy_U133A
Source paper: PMID 15902281, TableS1a1

Genes (466):
MTMR7, REEP4, SORBS3, TCIM, GEM, RPS20, WRN, TEX15, CCN4, BRF2, EMC2, ASPH, RGS20, E2F5, GDAP1, COL14A1, RAD54B, SLCO5A1, TGS1, PLAT, FHIP2B, FAM110B, DOK2, SNTG1, BPNT2,
MTERF3, LY96, DSCC1, HEY1, EBAG9, LY6H, CPA6, MTFR1, SLC39A14, CYC1, NAT1, MYOM2, AP3M2, EXT1, ATP6V1C1, DKK4, PCM1, SQLE, IKBKB, SYBU, ELP3, OXR1, LYPLA1, COX6C, DENND3,
TNFRSF11B, GATA4, IDO1, CHRNA2, GOLGA7, NUDT18, KHDRBS3, STAR, CYP7B1, GINS4, BAG4, SNX16, ZFHX4, EXTL3, POLB, LRRC14, ZNF34, PKIA, ENPP2, KCNB2, ADAMDEC1, ZNF623, RMDN1, HNF4G, RIPK2,
MSR1, PUF60, MYC, ATP6V1H, MTMR9, LY6D, IMPA1, MYBL1, DUSP4, SFTPC, MIR939, CPSF1, TIGD5, MAK16, TNFRSF10B, NACA4P, HMBOX1, RB1CC1, STK3, BLK, CDH17, ENY2, MSRA, RRM2B, RP11-158D1.1,
NRG1, DEPTOR, DECR1, VPS13B, FDFT1, UBR5, RBPMS, PDE7A, SDCBP, SCRIB, RNF19A, TTI2, CA3, ZC2HC1A, SGK3, GSDMD, WASHC5, RP1, PDP1, NSD3, MOS, YTHDF3, CHMP7, PLPBP, DCAF13,
STC1, CCN3, EYA1, ZDHHC2, NIPAL2, TRPA1, PEX2, GSR, ST18, DPYS, PTK2B, ARFGEF1, HHLA1, MTSS1, CHRAC1, KIF13B, FNTA, PTK2, CYP7A1, POFUT3, FBXL6, CALB1, ZNF706, ADAM3A, GFUS,
TPD52, PENK, RALYL, EIF3H, ADAM9, UBE2V2, LRP12, RUNX1T1, CNGB3, TRHR, SARAF, ARC, NTAQ1, OSGIN2, SLC7A2, ZNF395, LACTB2, CLU, SLC25A32, MRPS28, ADAM7, DEFB4B, SLC52A2, DERL1, ADCY8,
C8orf44, AP003471.1, COLEC10, UQCRB, CEBPD, PHYHIP, ZFAND1, JRK, FBXO25, GPR20, ZHX1, RECQL4, DMTN, XPO7, SCARA3, PLAG1, IL7, KAT6A, LINC00588, HSF1, KCTD9, ATP6V1B2, ERLIN2, HR, GPT,
SLC20A2, RNF170, LAPTM4B, ENTPD4, ZNF7, THAP1, FABP5, SPAG1, DNAAF11, MCPH1, RAB11FIP1, HOOK3, UNC5D, NSMAF, PPP3CC, UBE2W, LGI3, PDGFRL, ANGPT2, HAS2, GNRH1, SNTB1, DLC1, MAF1, THEM6,
CA8, EIF3E, RHPN1, RP11-403C10.2, CYP11B2, ST3GAL1, CSMD1, RIDA, MMP16, ADGRA2, PYCR3, CA2, DPYSL2, LY6E, CTHRC1, PLEKHF2, POLR2K, YWHAZ, TNFRSF10D, EPPK1, DEFA4, RHOBTB2, AC090579.1, EIF4EBP1, ELOC,
DGAT1, PRKDC, UBXN8, ADGRB1, FABP4, TAF2, SLURP1, WWP1, RPL30, HGSNAT, RAD21, UBXN2B, C8orf17, SPAG11B, NBN, VCPIP1, CSPP1, RIMS2, PHF20L1, PDLIM2, ZHX2, PINX1, DCSTAMP, PREX2, CHRNA6,
SLA, NDRG1, ARMC1, FGL1, MCM4, PMP2, EGR3, KBTBD11, RAB2A, TRIM35, ADAM28, RP11-661A12.7, KCNQ3, DDHD2, SNORD54, TRAM1, CHD7, DEFA6, TRAPPC9, DEFA5, PTTG3P, LOXL2, GML, EXOSC4, KCNK9,
INTS8, GRINA, TOP1MT, SFRP1, FGF20, RPL7, ADAM2, TRPS1, PBK, CCNE2, ZFTRAF1, TMEM70, DOCK5, TP53INP1, CSGALNACT1, TERF1, DPY19L4, TUSC3, ADRA1A, TBC1D31, LSM1, ASAP1, CLN8, MATN2, CA1,
GLI4, ANGPT1, SHARPIN, SPIDR, BMP1, ARHGEF10, KCNS2, TSPYL5, ZBTB10, PNOC, NEFL, KCNV1, ZMAT4, MTUS1, BIN3, KLF10, RNF139, FOXH1, PSCA, SLC25A37, SBSPON, ASH2L, DCTN6, MRPL13, GFRA2,
MSC, LEPROTL1, PPP1R16A, GRHL2, ANK1, FGF17, RRS1, SLC39A4, R3HDM2, SLC26A7, FZD3, CPNE3, ZC3H3, STMN4, ZNF16, EPHX2, MTBP, CHRNB3, ANXA13, FZD6, TNKS, RBM12B-AS1, LPL, BAALC, EEF1D,
STAU2, ZNF696, CRH, OPRK1, NCOA2, GTF2E2, NAT2, PSD3, COPS5, RNF122, CYRIB, NEFM, TRIB1, TG, FABP5P11, ODF1, ASAH1, DUSP26, BNIP3L, SULF1, PIWIL2, DEFA3, FBXO32, AGO2, AGPAT5,
NKX3-1, GPAA1, AC051642.1, BOP1, STMN2, CCDC25, FBXO16, TNFRSF10C, DEFB1, MRPL15, TTPA, PI15, RHPN1-AS1, TACC1, POP1, FGFR1, ATAD2, CNOT7, SH2D4A, SLC18A1, PURG, NCALD, PNMA2, COL22A1, PRDM14,
ESPL1, EBF2, CTSB, TOX, VPS28, LZTS1, SNAI2, POLR3D, ESRP1, GGH, PLEC, OPLAH, PVT1, ADAM18, RPL8, ZNF250, CHCHD7, EFR3A, PABPC1, SDC2, SCRT1, PLEKHA2, VDAC3, CPN2, ANKRD46,
NDUFB9, PPP2CB, INTS9, HGS, AZIN1, ADRB3, CLXN, HGH1, AC010859.1, PTDSS1, PPP2R2A, LYN, SOX17, TYW2, ZFPM2, DLGAP2
